Organism: Caenorhabditis elegans
Source: Alliance of Genome Resources disease annotations
Evidence codes: IEA electronic annotation

Associated genes (2):
- ced-9 (Apoptosis regulator ced-9): marker via orthology, IEA based on BCL2L2 (Hsa)
- crt-1 (Calreticulin): implicated via orthology, IEA based on CALR (Hsa)

Disease: Burkitt lymphoma
A mature B-cell neoplasm of B-cells found in the germinal center.
Identifier: DOID:8584
Synonyms: African lymphoma; BL; Burkitt's Leukemia; Burkitt's Lymphoma; Burkitt's Tumor; Burkitt's tumor or lymphoma
Parent terms: is a Epstein-Barr virus infectious disease; is a mature B-cell neoplasm
